Organism: Homo sapiens
Source: Gene Ontology annotations
Aspect: molecular function
Evidence codes: IDA direct assay; IEA electronic annotation

Genes annotated directly (8):
- AKR1C1 (aldo-keto reductase family 1 member C1): enables, IDA PMID:8486699
- AKR1C2 (aldo-keto reductase family 1 member C2): enables, IDA PMID:8573067
- GOT1 (glutamic-oxaloacetic transaminase 1): enables, IEA
- GRHPR (glyoxylate and hydroxypyruvate reductase): enables, IEA
- HIF1AN (hypoxia inducible factor 1 subunit alpha inhibitor): enables, IDA PMID:17135241
- PCK1 (phosphoenolpyruvate carboxykinase 1): enables, IDA PMID:11851336
- PGD (phosphogluconate dehydrogenase): enables, IEA
- PHYH (phytanoyl-CoA 2-hydroxylase): enables, IDA PMID:16186124

Further genes annotated to more specific terms (198):
ACACB, ACAN, ACOX1, ACOX2, ACOX3, ACOXL, ADH5, ADIPOQ, AGRN, AKR1C3, AKR1C4, ALB, ALOX5AP, AMBP, APOC1, APP, BCAN, C1QBP, CAD, CASTOR1, CCDC144A, CD22, CD33, CD44, CEMIP,
CPS1, CRABP1, CRABP2, CYP26A1, CYP26B1, CYP26C1, CYP27C1, CYP2W1, CYP4F11, DHFR, DMBT1, EGLN1, EGLN2, EGLN3, EPDR1, FABP1, FABP12, FABP2, FABP3, FABP4, FABP5, FABP5P3, FABP6, FABP7, FABP9,
FCN1, FFAR4, FOLR1, FOLR2, FOLR3, FTCD, FTCDNL1, FURIN, GCLC, GFRA2, GLRA1, GLRA2, GLRA3, GLRB, GLUD1, GLUD2, GNMT, GPR143, GPR31, GRIN1, GRIN2B, GRIN2D, GRIN3A, GRIN3B, GRM7,
GSTA1, GSTM2, GSTP1, HAPLN1, HAPLN2, HAPLN3, HAPLN4, HLCS, HMMR, HNF4A, HYAL2, ID3, IGF2R, IMPG1, IMPG2, ITIH1, ITIH2, LAYN, LCN12, LRAT, LYVE1, MAG, MCCC1, MDK, MTHFS,
NAPEPLD, NCAN, NDUFAB1, NOD2, NOS1, NOS2, NOS3, NR1H4, NR2F2, NRTN, OGFOD1, OGFOD2, OGFOD3, OXER1, P3H1, P3H2, P3H3, P4HA1, P4HA2, P4HA3, P4HTM, PC, PCCA, PLA2G1B, PLOD1,
PLOD2, PLOD3, PMP2, PPARD, PPARG, PPIA, PRR7, PSAP, PTGDS, PYGL, RARA, RARS1, RBP1, RBP2, RBP5, RBP7, RTN4R, RXRA, S100A8, S100A9, SCP2, SELE, SELL, SELP, SERPINA5,
SESN1, SESN2, SESN3, SH3GLB1, SHMT1, SIGLEC10, SIGLEC11, SIGLEC12, SIGLEC14, SIGLEC16, SIGLEC5, SIGLEC6, SIGLEC7, SIGLEC8, SIGLEC9, SLC19A1, SLC1A3, SLC38A9, SLC7A6, SRR, ST8SIA2, ST8SIA3, ST8SIA4, STAB1, STAB2,
STARD5, STX3, SUSD5, THNSL2, TM4SF5, TMEM175, TNFAIP6, TNFRSF11B, TULP3, TYMS, UBR1, UBR2, UCP1, UGT1A1, UGT1A3, UGT1A7, UGT1A8, UGT1A9, UROS, USP17L24, VCAN, VDR, YARS2

GO term: carboxylic acid binding
Binding to a carboxylic acid, an organic acid containing one or more carboxyl (COOH) groups or anions (COO-).
Identifier: GO:0031406
Parent terms: is a anion binding; is a organic acid binding
Child terms with annotated genes: hyaluronic acid binding (24); folic acid binding (10); glycine binding (10); glutamate binding (7); L-ascorbic acid binding (17); monocarboxylic acid binding (81); sialic acid binding (22); arginine binding (8); calcium oxalate binding (2); icosanoid binding (8); aspartate binding (1); L-leucine binding (7); serine binding (4); L-DOPA binding (1); L-tyrosine binding (2); heparan sulfate binding (8); ganglioside GM1 binding (3); ganglioside GM2 binding (1); ganglioside GT1b binding (3); ganglioside GP1c binding (1)
